Organism: Bos taurus
Source: Gene Ontology annotations
Aspect: molecular function
Evidence codes: IEA electronic annotation; IPI physical interaction

Genes annotated directly (5):
- RHO (rhodopsin): enables, IPI with ARRB1 PMID:11566136
- GPR61 (G protein-coupled receptor 61): enables, IEA
- ARRDC1: enables, IEA
- SLC9A5 (solute carrier family 9 member A5): enables, IEA
- CLTC (clathrin heavy chain): enables, IPI with ARRB1 PMID:19710023

GO term: arrestin family protein binding
Binding to a member of the arrestin family, proteins involved in agonist-mediated desensitization of G protein-coupled receptors.
Identifier: GO:1990763
Parent terms: is a protein binding
